femoral
Homo sapiens, Harmonizome dataset GeneRIF Biological Term Annotations

Set type: biological term
Association: gene-biological term associations from literature-supported statements describing functions of genes
Measurement: association by literature curation

Genes (84):
- VEGFA (vascular endothelial growth factor A)
- COL2A1 (collagen type II alpha 1 chain)
- ERAP1 (endoplasmic reticulum aminopeptidase 1)
- LTF (lactotransferrin)
- NR3C1 (nuclear receptor subfamily 3 group C member 1)
- LEP (leptin)
- NPY (neuropeptide Y)
- LCT (lactase)
- PTH (parathyroid hormone)
- ESR2 (estrogen receptor 2)
- DKK1 (dickkopf Wnt signaling pathway inhibitor 1)
- TNFSF11 (TNF superfamily member 11)
- ADD1 (adducin 1)
- F2 (coagulation factor II, thrombin)
- VPS13B (vacuolar protein sorting 13 homolog B)
- WNT16 (Wnt family member 16)
- ANXA11 (annexin A11)
- RUNX2 (RUNX family transcription factor 2)
- TNFRSF11B (TNF receptor superfamily member 11b)
- MTHFR (methylenetetrahydrofolate reductase)
- BMP2 (bone morphogenetic protein 2)
- DIO2 (iodothyronine deiodinase 2)
- TFPI (tissue factor pathway inhibitor)
- CTSK (cathepsin K)
- CLEC2D (C-type lectin domain family 2 member D)
- TP53 (tumor protein p53)
- F5 (coagulation factor V)
- TNF (tumor necrosis factor)
- COL1A2 (collagen type I alpha 2 chain)
- AGTR1 (angiotensin II receptor type 1)
- HLA-DRB1 (major histocompatibility complex, class II, DR beta 1)
- ABCB1 (ATP binding cassette subfamily B member 1)
- CYP7A1 (cytochrome P450 family 7 subfamily A member 1)
- IL23R (interleukin 23 receptor)
- ICAM1 (intercellular adhesion molecule 1)
- NELL1 (neural EGFL like 1)
- FGF2 (fibroblast growth factor 2)
- SERPINE1 (serpin family E member 1)
- PON1 (paraoxonase 1)
- IL6 (interleukin 6)
- BGLAP (bone gamma-carboxyglutamate protein)
- CCR7 (C-C motif chemokine receptor 7)
- TGFB1 (transforming growth factor beta 1)
- PTGER2 (prostaglandin E receptor 2)
- COL1A1 (collagen type I alpha 1 chain)
- FGFR3 (fibroblast growth factor receptor 3)
- SREBF1 (sterol regulatory element binding transcription factor 1)
- LRP5 (LDL receptor related protein 5)
- ANXA5 (annexin A5)
- ESR1 (estrogen receptor 1)
- LIPC (lipase C, hepatic type)
- VCAM1 (vascular cell adhesion molecule 1)
- SFRP4 (secreted frizzled related protein 4)
- SELE (selectin E)
- IGFBP3 (insulin like growth factor binding protein 3)
- CYP11B2 (cytochrome P450 family 11 subfamily B member 2)
- HIF1A (hypoxia inducible factor 1 subunit alpha)
- LPL (lipoprotein lipase)
- ACE (angiotensin I converting enzyme)
- AQP9 (aquaporin 9)
- PPARG (peroxisome proliferator activated receptor gamma)
- FRZB (frizzled related protein)
- GGPS1 (geranylgeranyl diphosphate synthase 1)
- LEPR (leptin receptor)
- CAST (calpastatin)
- CYP2C9 (cytochrome P450 family 2 subfamily C member 9)
- CRTAP (cartilage associated protein)
- PPARGC1A (PPARG coactivator 1 alpha)
- SMAD3 (SMAD family member 3)
- ITLN1 (intelectin 1)
- TNFRSF11A (TNF receptor superfamily member 11a)
- GHRL (ghrelin and obestatin prepropeptide)
- ANXA6 (annexin A6)
- VDR (vitamin D receptor)
- CLCN7 (Cl-/H+ antiporter 7)
- ADIPOQ (adiponectin, C1Q and collagen domain containing)
- SPP1 (secreted phosphoprotein 1)
- PTGIR (prostaglandin I2 receptor)
- CREBBP (CREB binding lysine acetyltransferase)
- IL33 (interleukin 33)
- ADRB2 (adrenoceptor beta 2)
- IL1B (interleukin 1 beta)
- NOS3 (nitric oxide synthase 3)
- TSHR (thyroid stimulating hormone receptor)
